Gene set: Dystonia 6 torsion
Species: Homo sapiens
Database: Enrichr library Rare Diseases GeneRIF ARCHS4 Predictions
Set type: genes associated with a disease
Resource: https://www.ncbi.nlm.nih.gov/gene/about-generif

Genes (200):
ABTB3, AC079741.2, AJAP1, AKAP7, AL354828.2, AMPH, ANKRD34C, AP000354.2, APOBEC3D, ATCAY, ATP13A2, ATP6V0B, ATP6V0E2, ATP6V1D, ATP8A2, B3GAT2, B4GALT6, BEX1, BEX2, BEX3, BUB3, C12orf43, C5orf63, CACNB3, CADPS,
CALY, CAMK2N2, CAMKV, CAMTA1, CCDC12, CCDC184, CCDC85A, CDH8, CDIP1, CDK5R2, CELF3, CELF4, CELF5, CELF6, CEP41, CHIC2, CHRNA4, CIAO2B, CISD2, CNTN1, CRIPTO3, CRMP1, CSRNP3, CTNNA2, CTXN3,
DDX43, DISP2, DNAJC6, DNER, DPF1, DPP6, DPRXP3, DRD2, DYNC1I1, ECE2, ELAVL2, ELOVL4, FAM177A1, FAM217B, FAM222B, FAXC, FBLL1, FGF13, FN3K, FSD1, FXYD7, GABRB3, GABRG3, GALNT11, GAP43,
GLB1L3, GNG3, GPM6A, GPR155, GPR26, GPR62, GPR82, HOMER1, ICA1L, INA, INSYN1, IRGQ, KCNC4, KCNN3, KCNS2, KSR2, LINGO1, LL0XNC01-16G2.1, LRRC55, LYSMD1, MAP1B, MAP2, MAP2K4, MAP6, MAP7D2,
MAPT, MDH1, MORN4, MRPS21P3, MTMR9, MTND2P12, MTRNR2L3, NACAD, NALF1, NAP1L2, NCAM1, NCR1, NDRG4, NME7, NSG1, NSG2, NTM, P2RX5-TAX1BP3, PABPC1L2B, PAK3, PCDH8, PCDHA13, PDZD7, PGM2L1, PNMA3,
PNMA8A, PNMA8B, POLB, PPOX, PPP2R2B, PRAMEF1, PRKCG, PTPN5, PTS, QDPR, RAB3C, RAB40B, RAB6B, RENBP, RIMKLA, RIMS2, RIMS3, RP11-217O12.1, RP11-2J18.1, RP11-352E6.2, RP11-486A14.1, RP11-515E23.1, RPS20P33, RTN1, RUNDC3A,
SAMD12, SCAMP5, SCN2A, SCN3B, SCOC, SEPTIN3, SERF1B, SERPINI1, SIX6, SKP1, SLC18A2, SLC22A14, SLC25A27, SLIRP, SLITRK4, SLITRK5, SMIM10L2A, SNRPN, ST8SIA3, STMN2, STMN4, STXBP1, SUZ12P1, SV2A, SV2C,
SYNGR3, SYNJ1, SYP, SYT1, TAF1B, TCEAL5, TH, TMEM130, TMEM255A, TPST1, TTC9B, TTLL7, TUBB2A, UBE2N, UBE2V2, UCHL1, UNC13C, UNCX, UTP11, VAMP2, YWHAB, ZAR1, ZCCHC12, ZFR2, ZNF157
